Disease: glioblastoma proneural subtype
Species: Xenopus tropicalis
Database: Alliance of Genome Resources disease annotations
Description: A glioblastoma that is characterized by IDH1 and p53 mutations and Platelet Derived Growth Factor A amplification.
Identifier: DOID:0050804
Parent terms: is a glioblastoma
Evidence codes: IEA electronic annotation

Associated genes (1):
- rb1 (retinoblastoma 1): marker via orthology, IEA based on RB1 (Hsa)
